Organism: Caenorhabditis elegans
Source: WormBase development annotations

Genes expressed at this stage: WBPaper00040986 (56):
alr-1 ama-1 attf-4 C25D7.10 C50F7.5 cdc-5L ceh-16 ceh-21 ceh-41 ceh-43 ceh-6 cep-1 cnd-1 dhhc-10 die-1 dsl-1 egl-27 egl-5 elt-1 elt-6 eor-1 F21D5.9 fkh-4 gadr-1 ges-1
glp-1 lin-26 lin-39 lsy-27 mab-5 madf-10 mnm-2 moe-3 myrf-2 nfyb-1 nhr-171 nhr-23 nhr-25 nhr-49 nhr-68 nhr-69 pal-1 pgp-3 pha-4 R144.3 rad-54.L2 rbm-26 saeg-2 sdz-28 sup-37
swsn-7 tbx-8 tps-2 ttx-3 unc-130 zip-8

Life stage: 410 min post first-cleavage Ce
The time period encompassing the 410th minute post first cleavage at 20 Centigrade with respect to Sulston's lineage tree.
Identifier: WBls:0000521
Parent terms: is a occurrent; is a C. elegans life stage occurring during comma embryo; part of comma embryo Ce
